GO term: L-kynurenine:glyoxylate transaminase activity
Species: Danio rerio
Database: Gene Ontology annotations
Description: Catalysis of the reaction: L-kynurenine + glyoxylate = 4-(2-aminophenyl)-2,4-dioxobutanoate + glycine.
Identifier: GO:0047315
Synonyms: kynurenine-glyoxylate aminotransferase activity; kynurenine-glyoxylate transaminase activity
Parent terms: is a transaminase activity
Aspect: molecular function
Evidence codes: IEA electronic annotation; ISS sequence or structural similarity

Genes annotated directly (3):
- kyat3.1 (kynurenine aminotransferase 3, tandem duplicate 1): enables, IEA
- kyat3.2 (kynurenine aminotransferase 3, tandem duplicate 2): enables, IEA; ISS
- aadat (aminoadipate aminotransferase): enables, IEA
